# LRRC39

Organism: Homo sapiens
Source: Enrichr library BioPlex 2017
Set type: proteins that physically interact with the named protein or belong to its complex
Resource: http://bioplex.hms.harvard.edu/

Genes (11):
- GSN (gelsolin)
- NINL (ninein like)
- MIPOL1 (mirror-image polydactyly 1)
- PTP4A1 (protein tyrosine phosphatase 4A1)
- CETN2 (centrin 2)
- RAD50 (RAD50 double strand break repair protein)
- ACTBL2 (actin beta like 2)
- CNNM4 (cyclin and CBS domain divalent metal cation transport mediator 4)
- LIMA1 (LIM domain and actin binding 1)
- MYO5B (myosin VB)
- SUGT1 (SGT1 assembly cochaperone of MIS12 kinetochore complex)
